Curated gene-disease associations, DisGeNET
Organism: Homo sapiens

Ectopic thyroid tissue (disorder): NKX2-5, PAX8
Edema, Cardiac: AQP1, UBIAD1, IFT122
Ehlers-Danlos Syndrome, Autosomal Dominant, Type Unspecified: COL1A1, COL5A1, COL5A2
Ehlers-Danlos Syndrome, Type IV: COL3A1, SLC39A13
Ehlers-Danlos Syndrome, Type VIII: C1R, C1S
Ehlers-Danlos syndrome 6B: ZNF469, PRDM5
Ehlers-Danlos syndrome cardiac valvular type: COL1A2
Ehlers-Danlos syndrome caused by tenascin-X deficiency: TNXB
Ehlers-Danlos syndrome classic type: COL5A1, COL5A2
Ehlers-Danlos syndrome kyphoscoliotic type: PLOD1
Ehlers-Danlos syndrome musculocontractural type: CHST14
Ehlers-Danlos syndrome type 1: COL5A1, COL5A2
Ehlers-Danlos syndrome type 2: COL5A1, COL5A2
Ehlers-Danlos syndrome type 5: FLNA
Ehlers-Danlos syndrome type 6: PLOD1, FKBP14
Ehlers-Danlos syndrome, cardiac valvular form: COL1A2
Eichsfeld type congenital muscular dystrophy: SELENON, ACTA1
Eiken Skeletal Dysplasia: PTH1R
Electroencephalogram abnormal: DHPS
Elejalde Disease: MYO5A
Elliptocytosis 1: EPB41
Elliptocytosis 4: SLC4A1
Emaciation: MGME1
Emberger Syndrome: GATA2
Embolism: PLAT
Embolism and Thrombosis: PLAT
Embolism, Tumor: ERBB2
Embolus: PLAT
Embryonal nuclear cataract (disorder): CRYBB1, CRYBB3
Embryopathies: CHUK, PRSS8
Emery-Dreifuss Muscular Dystrophy 3: LMNA
Emery-Dreifuss Muscular Dystrophy 4: SYNE1
Emery-Dreifuss Muscular Dystrophy 6, X-Linked: FHL1
Empty Sella Syndrome: VSX1
Empty Sella Syndrome, Primary: VSX1
Empty Sella Syndrome, Secondary: VSX1
Encapsulating Peritoneal Sclerosis: TGFB1
Encephalitis: FCER2
Encephalitis, Polio: PVR
Encephalitis, West Nile Fever: CCR5
